scaffold protein binding
Bos taurus, Gene Ontology annotations

Binding to a scaffold protein. Scaffold proteins are crucial regulators of many key signaling pathways. Although not strictly defined in function, they are known to interact and/or bind with multiple members of a signaling pathway, tethering them into complexes.

Identifier: GO:0097110
Parent terms: is a protein binding
Aspect: molecular function
Evidence codes: IBA biological aspect of ancestor; IEA electronic annotation; IPI physical interaction

Genes annotated directly (2):
- PRKCA (protein kinase C alpha): enables, IPI with UniProtKB:Q99959 PMID:18474624
- TCOF1 (treacle ribosome biogenesis factor 1): enables, IBA; IEA

Genes annotated directly: enables, IEA (34):
A0AAA9TJD5, ADCY5, AKAP5, ATG4B, CACNA1G, CAV2, CDC37, CRIPT, DLG4, DLL1, DSP, FYN, GJA1, GRID2, GSK3B, IL6ST, ITPR2, KCNA5, KCNH2, KCNQ1, KRT18, LYN, MYLK, NLGN3, OXSR1,
PARK7, PHF6, PLCG2, PSAP, SCN5A, SRC, SYK, VIM, XRCC6
